Gene list: Activation of PUMA and translocation to mitochondria
Species: Homo sapiens
Database: Harmonizome dataset Reactome Pathways 2024
Link: https://reactome.org/PathwayBrowser/#/R-HSA-139915
Set type: pathway
Association: protein-pathway associations from curated pathways
Measurement: association by literature curation

Genes (9):
- TFDP1 (transcription factor Dp-1)
- TP73 (tumor protein p73)
- BBC3 (BCL2 binding component 3)
- TP53BP2 (tumor protein p53 binding protein 2)
- TP63 (tumor protein p63)
- TFDP2 (transcription factor Dp-2)
- E2F1 (E2F transcription factor 1)
- TP53 (tumor protein p53)
- PPP1R13B (protein phosphatase 1 regulatory subunit 13B)
